Organism: Saccharomyces cerevisiae
Source: YeastEnrichr library GO Biological Process 2018
Set type: genes annotated to a Gene Ontology biological process

Genes (19):
- MTW1 (MIND complex subunit MTW1)
- FIN1 (Fin1p)
- SPC105 (kinetochore-microtubule binding complex subunit SPC105)
- CRM1 (exportin CRM1)
- NDC80 (kinetochore-associated Ndc80 complex subunit NDC80)
- IML3 (Iml3p)
- CTF19 (Ctf19p)
- PLC1 (phosphatidylinositol phospholipase C)
- SCM3 (Scm3p)
- CHL4 (Chl4p)
- MCM21 (Mcm21p)
- CSE4 (centromeric DNA-binding histone H3-like protein CSE4)
- GLC7 (type 1 serine/threonine-protein phosphatase catalytic subunit GLC7)
- REC8 (Rec8p)
- SPO13 (Spo13p)
- AME1 (Ame1p)
- BUB1 (protein kinase BUB1)
- MPS1 (serine/threonine/tyrosine protein kinase MPS1)
- NUP53 (FG-nucleoporin NUP53)

Gene list: protein localization to chromosome, centromeric region (GO:0071459)
